abnormal motor neuron morphology
Mus musculus, Mouse Genome Informatics, Mammalian Phenotype annotations of single-gene genotypes

any structural anomaly of cells that innervate an effector (muscle or glandular) tissue and are responsible for transmission of motor impulses

Identifier: MP:0000937
Synonyms: abnormal motoneuron morphology
Parent terms: is a abnormal neuron morphology; is a abnormal spinal cord grey matter morphology
Child terms with annotated genes: motor neuron degeneration (41); decreased motor neuron number (57); abnormal motor neuron innervation pattern (37); increased motor neuron number (12)

Genes whose perturbation gives this phenotype (60):
- Afg3l2 (AFG3-like AAA ATPase 2): Afg3l2<par>/Afg3l2<par> PMID:8642395
- Aktip (AKT interacting protein): Fts/Fts PMID:15789444
- Als2 (alsin Rho guanine nucleotide exchange factor): Als2<tm1Hay>/Als2<tm1Hay> PMID:16769894
- Bhlhe22 (basic helix-loop-helix family, member e22): Bhlhe22<tm1Gan>/Bhlhe22<tm1Gan> PMID:18957218
- Cacna2d2 (calcium channel, voltage-dependent, alpha 2/delta subunit 2): Cacna2d2<du>/Cacna2d2<du> PMID:17320843
- Cacnb4 (calcium channel, voltage-dependent, beta 4 subunit): Cacnb4<lh>/Cacnb4<lh> PMID:17320843
- Cacng2 (calcium channel, voltage-dependent, gamma subunit 2): Cacng2<stg>/Cacng2<stg> PMID:17320843
- Cdk5 (cyclin dependent kinase 5): Cdk5<tm1Kul>/Cdk5<tm1Kul> PMID:11517264
- Chchd10 (coiled-coil-helix-coiled-coil-helix domain containing 10): Chchd10<em8Lutzy>/Chchd10<+> PMID:30877432
- Chrng (cholinergic receptor, nicotinic, gamma polypeptide): Chrng<tm1Vwi>/Chrng<tm1Vwi> PMID:18226545
- Cln8 (CLN8 transmembrane ER and ERGIC protein): Cln8<mnd>/Cln8<mnd> PMID:10191135; Cln8<mnd>/Cln8<+> PMID:3783318
- Cntf (ciliary neurotrophic factor): Cntf<tm1Mpin>/Cntf<tm1Mpin> PMID:8361533; Cntf<tm1Gdy>/Cntf<tm1Gdy> PMID:11085886
- Cntfr (ciliary neurotrophic factor receptor): Cntfr<tm1Gdy>/Cntfr<tm1Gdy> PMID:7585948
- Col13a1 (collagen, type XIII, alpha 1): Col13a1<tm3.1Pih>/Col13a1<tm3.1Pih> PMID:28369367; Col13a1<tm4.1Pih>/Col13a1<tm4.1Pih> PMID:28369367
- Col25a1 (collagen, type XXV, alpha 1): Col25a1<tm1.1Tiwa>/Col25a1<tm1.1Tiwa> PMID:24453327
- Ctsf (cathepsin F): Ctsf<tm1Hap>/Ctsf<tm1Hap> PMID:16508006
- Dnajc11 (DnaJ heat shock protein family (Hsp40) member C11): Dnajc11<spc>/Dnajc11<spc> PMID:25111180
- Eef1a2 (eukaryotic translation elongation factor 1 alpha 2): Eef1a2<wst>/Eef1a2<wst> PMID:15835265
- Egr2 (early growth response 2): Egr2<tm1.1Jchn>/Egr2<tm1Pch> PMID:12575949
- Epg5 (ectopic P-granules 5 autophagy tethering factor): Epg5<tm1Ygz>/Epg5<tm1Ygz> PMID:23479740
- Etv4 (ets variant 4): Etv4<tm1Arbr>/Etv4<tm1Arbr> PMID:12372283
- Fbxo45 (F-box protein 45): Fbxo45<tm1Kei>/Fbxo45<tm1Kei> PMID:19398581
- Fig4 (FIG4 phosphoinositide 5-phosphatase): Fig4<plt1>/Fig4<plt1> PMID:17572665
- Fuz (fuzzy planar cell polarity protein): Fuz<Gt(AN0439)Wtsi>/Fuz<Gt(AN0439)Wtsi> PMID:19877275
- Gbx2 (gastrulation brain homeobox 2): Gbx2<tm1.1Mrt>/Gbx2<tm1.1Mrt> PMID:9247335
- Gdap1 (ganglioside-induced differentiation-associated-protein 1): Gdap1<tm1.2Geno>/Gdap1<tm1.2Geno> PMID:25860513
- Gfra1 (glial cell line derived neurotrophic factor family receptor alpha 1): Gfra1<tm3Jmi>/Gfra1<tm3Jmi> PMID:15541311
- Gli2 (GLI-Kruppel family member GLI2): Gli2<tm2.1Alj>/Gli2<tm2.1Alj> PMID:21337666
- Gphn (gephyrin): Gphn<tm1Jrs>/Gphn<tm1Jrs> PMID:9812897; Gphn<tm1Jrs>/Gphn<tm1Jrs> PMID:15689563
- Hspd1 (heat shock protein 1 (chaperonin)): Hspd1<Gt(OST171441)Lex>/Hspd1<+> PMID:23466696
- Intu (inturned planar cell polarity protein): Intu<tm1.2Aliu>/Intu<tm1.2Aliu> PMID:20067783
- Isl1 (ISL1 transcription factor, LIM/homeodomain): Isl1<tm1Tmj>/Isl1<tm1Tmj> PMID:8565076
- Isl2 (insulin related protein 2 (islet 2)): Isl2<tm2Slp>/Isl2<tm2Slp> PMID:14766174; Isl2<tm3.1(Mnx1-Lhx3)Slp>/Isl2<+> PMID:10952312
- Islr2 (immunoglobulin superfamily containing leucine-rich repeat 2): Islr2<tm1.1Ddg>/Islr2<tm1.1Ddg> PMID:19755105
- Kif5a (kinesin family member 5A): Kif5a<tm1Gsn>/Kif5a<tm1Gsn> PMID:12682084
- Lrp4 (low density lipoprotein receptor-related protein 4): Lrp4<mitt>/Lrp4<mitt> PMID:22794264
- m5Sapc: m5Sapc/m5Sapc PMID:16354937
- m7Sapc: m7Sapc/m7Sapc PMID:16354937
- Maoa (monoamine oxidase A): Maoa<Tg(H2-K1-Ifnb1)8Seif>/? PMID:10844034
- Mnx1 (motor neuron and pancreas homeobox 1): Mnx1<tm1Tmj>/Mnx1<tm1Tmj> PMID:10482234; Mnx1<tm2Tmj>/Mnx1<tm2Tmj> PMID:10482234; Mnx1<tm3Tmj>/Mnx1<tm3Tmj> PMID:10482234
- Mycbp2 (MYC binding protein 2, E3 ubiquitin protein ligase): Mycbp2<tm1.1Adia>/Mycbp2<tm1.1Adia> PMID:17901218
- Nefh (neurofilament, heavy polypeptide): Nefh<tm1Dwc>/Nefh<tm1Dwc> PMID:9763429
- Nefm (neurofilament, medium polypeptide): Nefm<tm1Jpj>/Nefm<tm1Jpj> PMID:10461886
- Neurog2 (neurogenin 2): Neurog2<tm1Fgu>/Neurog2<tm1Fgu> PMID:20133851
- Nkx2-9 (NK2 homeobox 9): Nkx2-9<tm1Hha>/Nkx2-9<tm1Hha> PMID:12571110
- Nos1 (nitric oxide synthase 1, neuronal): Nos1<tm1Plh>/Nos1<tm1Plh> PMID:9852587
- Pak4 (p21 (RAC1) activated kinase 4): Pak4<tm1Amin>/Pak4<tm1Amin> PMID:14517283
- Phox2b (paired-like homeobox 2b): Phox2b<tm1Jbr>/Phox2b<tm1Jbr> PMID:10360575; Phox2b<tm1(Phox2a)Mist>/Phox2b<tm1(Phox2a)Mist> PMID:16319924
- Reep1 (receptor accessory protein 1): Reep1<tm1.1Cahb>/Reep1<tm1.1Cahb> PMID:24051375; Reep1<tm1.1Cahb>/Reep1<+> PMID:24051375; Reep1<Gt(OST398247)Tigm>/Reep1<Gt(OST398247)Tigm> PMID:27638887
- Rfx4 (regulatory factor X, 4 (influences HLA class II expression)): Rfx4<m269Asp>/Rfx4<m269Asp> PMID:19887680
- Sacs (sacsin): Sacs<tm2Bebr>/Sacs<tm2Bebr> PMID:25260547
- Scyl1 (SCY1-like 1 (S. cerevisiae)): Scyl1<tm1.1Spel>/Scyl1<tm1.1Spel> PMID:23175812
- Sema3e (sema domain, immunoglobulin domain (Ig), short basic domain, secreted, (semaphorin) 3E): Sema3e<tm1(cre/ERT2)Arbr>/Sema3e<tm1(cre/ERT2)Arbr> PMID:19421194
- Setx (senataxin): Setx<tm1.1Als>/Setx<+> PMID:29725819
- Shc1 (src homology 2 domain-containing transforming protein C1): Shc1<tm7Paw>/Shc1<tm7Paw> PMID:17626887
- Shh (sonic hedgehog signaling molecule): Shh<tm1Chg>/Shh<tm1Chg> PMID:8837770; Shh<tm1Chg>/Shh<tm1Chg> PMID:15105374
- Sort1 (sortilin 1): Sort1<tm1Tew>/Sort1<tm1Tew> PMID:17934455
- Tardbp (TAR DNA binding protein): Tardbp<tm3.1Ckjs>/Tardbp<+> PMID:31964415
- Tmem106b (transmembrane protein 106B): Tmem106b<em1Damme>/Tmem106b<em1Damme> PMID:32160553
- Vps54 (VPS54 GARP complex subunit): Vps54<wr>/Vps54<wr> PMID:5709840

Further genes annotated to more specific terms (96):
Alcam, Apaf1, Ar, Atcay, Atp8a2, awg, Bax, Bcl2, Cfap276, Chat, Chn1, Chrna1, Clcf1, Clip3, Clp1, Cp, Cpeb4, Crlf1, Ctf1, Dctn1, Dll1, Dync1h1, Ecel1, Efnb3, Egr3,
Epha4, Erbb2, Erbb3, Erbb4, Fus, Gan, Gas7, Gbx1, Gdf15, Gdnf, Gdpd5, Gigyf2, Hhat, Hoxc10, Htra2, Ift122, Igf1, Ighmbp2, Kidins220, Kif21a, Kif5c, Kiss1r, Lbx1, Lepr, Lif,
Lifr, Lmnb1, Lmx1b, Lrp8, Ltn1, Mapt, Mbd4, Mdga2, Met, Musk, Ngfr, Nkx2-2, Nkx6-1, Nmnat2, Nrg1, Ntf3, Ntrk2, nur18, Olig2, Pcdha9, Phox2a, Ret, Rhot1, Rnd3, Rnf220,
Slc18a3, Slc5a7, Smn1, Sod1, Sox10, Sox2, Spg11, Srrm4, Stac3, Stmn2, Tbce, Top2b, Uchl1, Unc5a, Unc5c, Vcp, Vegfa, Vit, Zc4h2, Zfp106, Zfyve26
